# ovarian cancer upregulated

Organism: Homo sapiens
Source: miEAA, Published Diseases mature

microRNAs (83):
hsa-let-7i-3p, hsa-miR-1184, hsa-miR-1202, hsa-miR-1207-5p, hsa-miR-1225-3p, hsa-miR-1226-5p, hsa-miR-1228-5p, hsa-miR-1231, hsa-miR-124-3p, hsa-miR-1255a, hsa-miR-1260a, hsa-miR-1269a, hsa-miR-127-5p, hsa-miR-1272, hsa-miR-1286, hsa-miR-1289, hsa-miR-1295a, hsa-miR-1301-3p, hsa-miR-1469, hsa-miR-1471, hsa-miR-149-3p, hsa-miR-16-5p, hsa-miR-18b-3p, hsa-miR-1908-5p, hsa-miR-191-5p,
hsa-miR-1915-3p, hsa-miR-194-3p, hsa-miR-200b-5p, hsa-miR-206, hsa-miR-21-3p, hsa-miR-214-3p, hsa-miR-301b-3p, hsa-miR-30c-5p, hsa-miR-323a-5p, hsa-miR-363-5p, hsa-miR-381-3p, hsa-miR-383-5p, hsa-miR-423-3p, hsa-miR-431-5p, hsa-miR-433-3p, hsa-miR-455-3p, hsa-miR-485-5p, hsa-miR-486-5p, hsa-miR-490-3p, hsa-miR-490-5p, hsa-miR-509-3-5p, hsa-miR-516a-5p, hsa-miR-518c-5p, hsa-miR-518f-3p, hsa-miR-519a-5p,
hsa-miR-519c-5p, hsa-miR-519e-5p, hsa-miR-520a-5p, hsa-miR-520c-5p, hsa-miR-520d-5p, hsa-miR-522-5p, hsa-miR-526a-5p, hsa-miR-527, hsa-miR-541-3p, hsa-miR-542-3p, hsa-miR-564, hsa-miR-573, hsa-miR-574-5p, hsa-miR-593-5p, hsa-miR-595, hsa-miR-602, hsa-miR-604, hsa-miR-611, hsa-miR-619-3p, hsa-miR-621, hsa-miR-623, hsa-miR-635, hsa-miR-647, hsa-miR-663a, hsa-miR-671-5p,
hsa-miR-708-3p, hsa-miR-770-5p, hsa-miR-873-5p, hsa-miR-891a-5p, hsa-miR-920, hsa-miR-933, hsa-miR-936, hsa-miR-99b-3p
